Organism: Homo sapiens
Source: Harmonizome dataset GO Biological Process Annotations 2025
Set type: biological process
Association: gene-biological process associations from curated gene annotations
Measurement: association by literature curation

Genes (55):
AIF1, AKT1, ANG, APOD, APOE, BMP2, BMP4, BMPR2, CCL5, CCN4, CDH13, CTNNB1, CX3CL1, EDN1, ELANE, EREG, ERLN, FOXP1, HDAC1, HES5, HMOX1, ID2, IFNG, IGF1, IGFBP3,
IGFBP5, IL12A, IL12B, IL18, IL6, IL6R, MFN2, NDRG4, NOX1, NR4A3, OGN, PDGFB, PDGFRB, PHB1, PIK3R1, PPARG, PPARGC1A, PRKDC, PTGIR, RBPMS2, SERPINF2, STAT1, TCF7L2, TGFB1, THBS1,
TNF, TNFAIP3, TRIB1, XRCC5, XRCC6

Set: regulation of smooth muscle cell proliferation
Any process that modulates the frequency, rate or extent of smooth muscle cell proliferation. (Gene Ontology, GO_0048660)
Link: http://amigo.geneontology.org/amigo/term/GO:0048660
